Transport of Ribonucleoproteins into the Host Nucleus
Homo sapiens, Harmonizome dataset Reactome Pathways 2024

Link: https://reactome.org/PathwayBrowser/#/R-HSA-168271
Set type: pathway
Association: protein-pathway associations from curated pathways
Measurement: association by literature curation

Genes (36):
ZNF384, NDC1, NUP50, SEH1L, POM121, GNL3, RAE1, KPNA1, AAAS, NUP188, NUP42, BLOC1S6, PBRM1, RANBP2, NUP93, POM121C, NUP160, NUP205, NUP35, NUP210, NUP88, NUP58, NUP214, NUP133, NUP153,
TPR, NUP54, NUP85, NUP107, NUP62, NUP43, SEC13, NUP98, NUP155, KPNB1, NUP37
